Organism: Homo sapiens
Source: Harmonizome dataset DisGeNET Gene-Disease Associations
Set type: disease
Association: gene-disease associations curated from genetic association studies
Measurement: genetic association by data aggregation from genome-wide association and other genetic association studies

Genes (17):
- CHD2 (chromodomain helicase DNA binding protein 2)
- CUX2 (cut like homeobox 2)
- CYP17A1 (cytochrome P450 family 17 subfamily A member 1)
- DNM1 (dynamin 1)
- EPM2A (EPM2A glucan phosphatase, laforin)
- GABRB3 (gamma-aminobutyric acid type A receptor subunit beta3)
- GABRG2 (gamma-aminobutyric acid type A receptor subunit gamma2)
- GRIN2A (glutamate ionotropic receptor NMDA type subunit 2A)
- KCNT2 (potassium sodium-activated channel subfamily T member 2)
- MAPK10 (mitogen-activated protein kinase 10)
- NHLRC1 (NHL repeat containing E3 ubiquitin protein ligase 1)
- PCDH19 (protocadherin 19)
- PIGM (phosphatidylinositol glycan anchor biosynthesis class M)
- SCN1A (sodium voltage-gated channel alpha subunit 1)
- SCN1B (sodium voltage-gated channel beta subunit 1)
- SHANK3 (SH3 and multiple ankyrin repeat domains 3)
- SRPX2 (sushi repeat containing protein X-linked 2)

Set: Atypical Absence Seizure
Link: https://www.disgenet.org/browser/0/1/0/C0595948
